# ITGB1 (integrin subunit beta 1)

Organism: Homo sapiens
Source: LncTarD

Negatively regulated targets (1):
- MIR10A (microRNA 10a): Urinary bladder cancer, cell proliferation(+);; PMID 31486485
